apical plasma membrane
Macaca mulatta, Gene Ontology annotations

The region of the plasma membrane located at the apical end of the cell.

Identifier: GO:0016324
Parent terms: is a plasma membrane region; part of apical part of cell
Child terms with annotated genes: brush border membrane (32); intracellular canaliculus (1); external side of apical plasma membrane (1); cytoplasmic side of apical plasma membrane (1); apical plasma membrane urothelial plaque (4)
Aspect: cellular component
Evidence codes: IBA biological aspect of ancestor; IEA electronic annotation; ISS sequence or structural similarity

Genes annotated directly (12):
- RHCG (Rh family C glycoprotein): located in, IEA; ISS | is active in, IBA
- CD34 (CD34 molecule): located in, ISS
- CFTR (CF transmembrane conductance regulator): is active in, IBA | located in, IEA; ISS
- CTSK (cathepsin K): located in, IEA; ISS
- GP2 (glycoprotein 2): is active in, IBA | located in, IEA | part of, IEA
- SLC12A1 (solute carrier family 12 member 1): is active in, IBA; IEA | located in, IEA
- CYP4F11 (cytochrome P450 family 4 subfamily F member 11): located in, ISS
- DSTYK (dual serine/threonine and tyrosine protein kinase): located in, IEA; ISS
- HYAL2 (hyaluronidase 2): located in, IEA; ISS
- OSMR (oncostatin M receptor): part of, IEA
- ABCG2 (ATP binding cassette subfamily G member 2): located in, IEA; ISS | is active in, IBA
- CNTFR (ciliary neurotrophic factor receptor): part of, IEA

Genes annotated directly: located in, IEA (216):
A0A5F7ZUN3, ABCC1, ABCC11, ABCC4, ABCC5, ABCG8, ACE2, ACY3, ADAM17, ADCY8, ADRB2, AGER, AKR1A1, AMOTL1, ANO1, ANXA1, ANXA13, AQP10, AQP8, ASIC5, ATP12A, ATP1A1, ATP1B1, ATP1B2, ATP1B3,
ATP2B2, ATP4A, ATP4B, ATP6V0A4, ATP6V0D2, ATP8B1, CBLIF, CD36, CD44, CDC50A, CDH2, CDHR2, CDHR5, CEACAM7, CHRNA7, CIB1, CLDN1, CLDN25, CLDND1, CPO, CRB1, CRB2, CSPG4, CTSB, CTSS,
CUBN, CYBRD1, DLG1, DLL1, DPEP1, DPP4, DUOX1, DUOX2, ECRG4, EMP2, ENPEP, ENPP3, EPCAM, ERBB2, ERBB3, EZR, F2RL2, FN1, FOLR1, FXYD1, FZD3, FZD6, GABRP, GJA1, HIP1R,
HPN, HSP90AB1, IGSF5, IL6R, IQGAP1, ITGB3, ITPK1, JAG1, KCNK1, KCNMA1, LCT, LHFPL5, LOC114675467, MFRP, MGAM, MLC1, MPDZ, MPP3, MRPS6, MSN, MUC13, MYO1A, MYO7A, NAALADL1, NOD1,
NOTCH1, OTOA, OTOG, P2RX2, PALS1, PATJ, PDZK1IP1, PFKM, PKHD1, PLB1, PLD1, PLLP, PLPP1, PRKCI, PRKCZ, PRKG2, PTPRH, PTPRO, PTPRQ, RAB17, RAPGEF2, RDX, RIPOR2, S100G, SCNN1A,
SCNN1D, SI, SLC11A2, SLC13A2, SLC14A2, SLC16A1, SLC16A2, SLC16A3, SLC16A8, SLC20A2, SLC22A1, SLC22A12, SLC22A13, SLC22A2, SLC22A3, SLC22A4, SLC22A5, SLC22A7, SLC22A8, SLC26A11, SLC26A2, SLC26A4, SLC26A6, SLC26A7, SLC26A9,
SLC28A1, SLC29A1, SLC29A2, SLC29A4, SLC2A2, SLC2A5, SLC2A9, SLC30A6, SLC38A3, SLC39A10, SLC39A14, SLC39A3, SLC39A4, SLC39A8, SLC43A1, SLC44A4, SLC46A1, SLC47A1, SLC4A10, SLC4A11, SLC4A5, SLC4A8, SLC52A3, SLC5A10, SLC5A11,
SLC5A12, SLC5A2, SLC5A3, SLC5A6, SLC5A8, SLC67A1, SLC6A18, SLC6A19, SLC6A6, SLC6A8, SLC6A9, SLC7A1, SLC7A13, SLC7A5, SLC7A8, SLC7A9, SLC9A1, SLC9A2, SLC9A3, SLC9A4, SLC9A8, SLC9B2, SPEF1, SPTBN2, STK39,
STX3, STXBP2, STXBP3, TEK, TF, THY1, TLR9, TMEM174, TNIK, TRPV5, UPK1A, UPK1B, UPK3A, USH2A, VANGL2, ZMYND10

Genes annotated directly: is active in, IBA | located in, IEA (37):
- ABCB11 (ATP binding cassette subfamily B member 11)
- ABCC2 (ATP binding cassette subfamily C member 2)
- ABCG5 (ATP binding cassette subfamily G member 5)
- AQP5 (aquaporin 5)
- ATP6V1B1 (ATPase H+ transporting V1 subunit B1)
- ATP6V1B2 (ATPase H+ transporting V1 subunit B2)
- BST2 (bone marrow stromal cell antigen 2)
- CA4 (carbonic anhydrase 4)
- GPR143 (G protein-coupled receptor 143)
- KNCN (kinocilin)
- MARVELD2 (MARVEL domain containing 2)
- NHERF2 (NHERF family PDZ scaffold protein 2)
- OCLN (occludin)
- PARD6B (par-6 family cell polarity regulator beta)
- PDPN (podoplanin)
- PLET1 (placenta expressed transcript 1)
- PODXL (podocalyxin like)
- RAPGEF6 (Rap guanine nucleotide exchange factor 6)
- SHROOM4 (shroom family member 4)
- SLC17A1 (solute carrier family 17 member 1)
- SLC17A2 (solute carrier family 17 member 2)
- SLC17A3 (solute carrier family 17 member 3)
- SLC17A4 (solute carrier family 17 member 4)
- SLC19A1 (solute carrier family 19 member 1)
- SLC23A1 (solute carrier family 23 member 1)
- SLC23A2 (solute carrier family 23 member 2)
- SLC31A1 (solute carrier family 31 member 1)
- SLC34A1 (solute carrier family 34 member 1)
- SLC34A2 (solute carrier family 34 member 2)
- SLC34A3 (solute carrier family 34 member 3)
- SLC4A7 (solute carrier family 4 member 7)
- SLC5A1 (solute carrier family 5 member 1)
- SLC6A20 (solute carrier family 6 member 20)
- TCIRG1 (T cell immune regulator 1, ATPase H+ transporting V0 subunit a3)
- TMEM114 (transmembrane protein 114)
- TMEM235 (transmembrane protein 235)
- TRPM6 (transient receptor potential cation channel subfamily M member 6)

Genes annotated directly: is active in, IEA (6):
CRB3, IL10RA, KCNQ1, LRRC15, NEDD4L, SLC24A4

Genes annotated directly: located in, IEA | is active in, IBA (15):
ABCB4, AQP2, LRP2, MAL, MUC1, NHERF1, SLC12A2, SLC12A3, SLC15A1, SLC15A2, SLC2A1, SLC3A2, SLC4A2, SLCO2B1, UMOD

Genes annotated directly: is active in, IBA (29):
SLC12A6 PARD3B SLC12A4 AMN PARD3 PARD6G SLC2A13 SLC12A7 RAB27B SLC10A2 SHROOM1 SLC12A9 CLIC5 PDZK1 OCEL1 SLC17A5 ABCB5 CA12 HAX1 SHROOM2 SHROOM3 NHERF4 KIAA1614 PROM2 MIP
SLC12A8 SLC12A5 PROM1 PARD6A

Genes annotated directly: located in, IEA | is active in, IEA (5):
ADGRG2, SLC3A1, SCNN1G, SCNN1B, SLC1A1

Further genes annotated to more specific terms (11):
B4GALT1 C2CD2L CLTRN DRD5 GNA12 PLD2 SLC27A4 SLC28A3 SLC75A1 SLC7A11 UPK2
